increased level of histone H4 in cell
Schizosaccharomyces pombe, PomBase single-locus phenotype annotations

A cell phenotype observed in the vegetative growth phase of the life cycle in which the amount of histone H4 measured in the cell is higher than normal.

Identifier: FYPO:0008391
Parent terms: is a increased protein level during vegetative growth

Genes whose perturbation gives this phenotype (1):
- SPOM_SPAC1071.09C (putative DNAJC9 family protein): djc9delta (deletion, Western blot assay) PMID:39878217
